Organism: Homo sapiens
Source: Enrichr library lncHUB lncRNA Co-Expression
Set type: genes whose expression correlates most with the named gene across public RNA-seq samples
Resource: https://amp.pharm.mssm.edu/lnchub/

Genes (100):
AK7, AKAP14, ANKRD45, ANKRD54, ANKRD66, AP1S2, ARMC3, ASRGL1, BBS5, BTN2A2, C11orf97, C6orf118, CAPS, CAPSL, CATIP, CCDC157, CCDC40, CDK2, CETN2, CFAP107, CFAP126, CFAP144, CFAP161, CFAP184, CFAP206,
CFAP221, CFAP276, CFAP77, CFAP90, CFAP96, CFAP99, CHCHD6, CIMAP3, CIMIP2C, CIMIP6, CLCN7, DNAAF3, DNAAF4, DNAI1, DNAI3, DNAI4, DNAJB13, DNALI1, DPCD, DRC1, DRC10, DRC2, DRC7, DYDC1, DYDC2,
EFHB, ENKUR, ENO4, ERLN, FAM81B, FMN1, FOXJ1, IFT22, IFT56, LIAT1, LRGUK, LRRC23, LRRC43, LRRC46, MDH1B, MITF, MORN2, MORN5, MYEF2, NME5, NPHP1, ODAD4, OSCP1, PIERCE1, PIERCE2,
PMEL, PPIL6, PRAME, QPRT, RAB36, RIBC1, ROPN1L, RSPH1, SLC24A5, SPA17, SPAG8, SPATA17, SPATS1, SPEF1, SPP1, ST3GAL6, STX18, TDRD3, TEKT2, TMEM231, TSNAXIP1, TUBA4B, VPS37D, WDR93, ZMYND10

Set: LINC00488
